microRNA set: CCDC176
Species: Homo sapiens
Database: miEAA, NPInter mature

microRNAs (6):
- hsa-miR-145-3p
- hsa-miR-199a-3p
- hsa-miR-199b-3p
- hsa-miR-205-3p
- hsa-miR-375-3p
- hsa-miR-5195-3p
